# POU5F1B (POU class 5 homeobox 1B)

Organism: Homo sapiens
Source: ChEA3 tissue library, all tissues
Content: genes co-expressed with the factor in samples of this tissue

Co-expressed genes (300):
RP11-486M3.3 LARP7 SLIRP ERVMER34-1 POLR3G NOP10 RPL39L SNRPF TMEM258 HSPE1 MT-CO2 LSM3 USP44 SNRPG KNOP1 PTMA MT-ATP8 TMA7 NDUFB4 MMACHC SLC16A1 RP11-701H24.9 CYCSP35 RP4-613B23.5 MGST1
SEM1 RP11-640N20.6 UCMA CTD-3131K8.1 CYP2S1 SNRPE CTC-487M23.8 SSBP1 TERF1 RP11-240B13.2 CNMD SNURF CNIH4 SNRPD1 COX6A1 ATP5MF POMP CKS2 RPL22L1 SNRPB2 L1TD1 JADE1 NDUFS5 ATP5MK UQCR10
COXFA4 ANKRD18CP NCALD COX7C RP11-43P5.1 TCF7L1 LSM6 TIMM8B RP11-196G11.1 EIF2S2 ZIC5 NDUFC2-KCTD14 MRPL20 ABRACL CHCHD1 EEF1E1 SS18L2 PET100 PFDN4 PBDC1 FZD7 VRTN DDX18 HESX1 RP11-977G19.10
SARNP TRMT112 TXNDC17 CKS1B TOMM5 SNRPD2 SERF2 LSM5 NDUFB1 RBIS C11orf98 KRTCAP3 COA6 CRYGEP ESF1 MRPL13 POLR2F ACYP2 CDC26 RBX1 GTF3C6 MALSU1 CRIP3 COX17 DPY30
POLR2I HNRNPA3P6 SNRPD3 SSB RPL21 TCF15 TMA16 GLB1L3 MRPS18C RPL36AL TIMM10 NDUFA13 FKBP3 SEMA6A JARID2 ROMO1 CTBP2 RPP30 COX5B TATDN1 SEPHS1 UQCRH EPHX3 NDUFC1 PSMA4
RPL35A TPRKB TOMM7 RPS27 MRPL11 UQCC2 PSMB6 FGF18 RAB13 UGP2 ZNF281 ZFP42 ENY2 ATP5ME CECR2 RPS4Y1 H2AZ1 HMGN3 C6orf132 NDUFB6 CRIPTO3 NSUN5P2 SUMO1 PDGFA COX7A2
COX16 GPATCH4 H4C3 RPS14 PCLAF SUMO2P1 HELLS PSMA2 RPS26 KLHDC7A CENPW FOXD3 MRPL32 MRPL36 UBL5 DNAJC19 ELOC HOMER1 UQCRB ATP5MG NDUFA6 MRPL33 ADGRG4 PRPF40A ELOB
BOLA2B ATP5MJ HIKESHI SMIM26 RPL41 RTRAF HHLA1 UBTFL9 MRPL51 EXOSC8 DCUN1D3 SF3B6 NDUFAF4 DHFR TMEM97 PRDX1 RPS28 DMAC1 ATP5MC1 PSIP1 NME1 BANF1 RAN VASH2 GLI2
MRPL50 COPS9 MRPS14 MANF RPL36A UQCC5 MICOS10 NLGN4X RBPMS2 LSMEM2 PDCD5 BOLA3 NDUFAF2 APELA SRRM1 ATP5IF1 LSM7 KGD4 COA3 POLR2L RPL35 MND1 U2SURP MT-CO3 MIS18A
ADAMTS19 BEX3 MICOS10-NBL1 HLA-DPB2 CDC25A RPS27L GAR1 AC073055.2 ZIC2 RPS27A HAUS1 TRIML2 ATP5PF SUMO2 POLR2K GLIPR1L1 RPL23A NDUFB3 SNRPC RPS29 NLN SNRPA1 SFRP1 CYB5A NDUFA1
CRIPTO TIMM13 ZNF232 C14orf119 EPHA1 MRPL14 MRPL22 ZNF462 TIMM8A RPS19 TCEAL8 ANAPC11 SON FOXH1 OR7E12P GUCA1A CIAO2A NUCKS1 OPTC GPR85 DPPA4 MAGOHB TRAF4 RPF2 ARL10
PSMD7 CACYBP THYN1 MTATP6P2 DEK MTATP8P1 DAQB-143M3.10 HMGB3 TBCA CENPK CENPN NDUFB2 NDUFA12 TCOF1 PDAP1 COA4 ABHD12B KCNK15 FAM133B NDUFA2 HMGB1 MFAP1P1 FBXW11 LYAR NANOG
